# Cytoplasmic translation factors (TLNF-C)

Organism: Drosophila melanogaster
Source: FlyBase gene groups

Cytoplasmic translation release factors (TLNF-CRF) (2):
- eRF1 (eukaryotic translation release factor 1)
- eRF3 (eukaryotic translation release factor 3)

Cytoplasmic translation elongation factors (TLNF-CEF) (8):
eEF1alpha1, eEF1alpha2, eEF1beta, eEF1delta, eEF1gamma, eEF2, eEF5, eEFSec

Cytoplasmic translation initiation factors (TLNF-CIF) (41):
eIF1, eIF1A, eIF2alpha, eIF2Balpha, eIF2Bbeta, eIF2Bdelta, eIF2Bepsilon, eIF2beta, eIF2Bgamma, eIF2gamma, eIF3a, eIF3b, eIF3c, eIF3d1, eIF3d2, eIF3e, eIF3f1, eIF3f2, eIF3g1, eIF3g2, eIF3h, eIF3i, eIF3j, eIF3k, eIF3l,
eIF3m, eIF4A, eIF4B, eIF4E1, eIF4E3, eIF4E4, eIF4E5, eIF4E6, eIF4E7, eIF4EHP, eIF4G1, eIF4G2, eIF4H1, eIF4H2, eIF5, eIF5B

Cytoplasmic translation recycling and reinitiation factors (TLNF-CRRF) (4):
- eIF2D (eukaryotic translation initiation factor 2D)
- DENR (Density regulated protein)
- pix (pixie)
- MCTS1 (Malignant T cell amplified sequence 1)

Identifier: FBgg0000571
Parent terms: subgroup of Translation factors (TLNF)
Child terms with annotated genes: Cytoplasmic translation release factors (TLNF-CRF) (2); Cytoplasmic translation elongation factors (TLNF-CEF) (8); Cytoplasmic translation initiation factors (TLNF-CIF) (41); Cytoplasmic translation recycling and reinitiation factors (TLNF-CRRF) (4)
